negative regulation of phagocytosis, engulfment
Rattus norvegicus, Gene Ontology annotations

Any process that stops, prevents, or reduces the frequency, rate or extent of the internalization of bacteria, immune complexes and other particulate matter or of an apoptotic cell by phagocytosis.

Identifier: GO:0060101
Parent terms: is a negative regulation of phagocytosis; is a regulation of phagocytosis, engulfment; is a negative regulation of membrane invagination
Regulates: negatively regulates phagocytosis, engulfment
Aspect: biological process
Evidence codes: ISO sequence orthology

Genes annotated directly (2):
- Cd300a (Cd300a molecule): involved in, ISO
- Siglece (sialic acid binding Ig-like lectin E): acts upstream of or within, ISO
